MAIP1 (Homo sapiens): relations recorded in curated interaction databases

MAIP1 interacts with ABCE1 (BioGRID) [PMID 25659154]; ACSF2 (BioGRID) [PMID 27499296]; AFG3L2 (BioGRID) [PMID 27499296]; AMBRA1 (BioGRID) [PMID 30166453]; APOC1 (IntAct/BioGRID) [PMID 32296183]; APOC2 (BioGRID) [PMID 32296183]; APOC4 (IntAct/BioGRID) [PMID 32296183]; APP (BioGRID) [PMID 21832049]; ARAF (BioGRID) [PMID 29777862]; ATP5F1C (BioGRID) [PMID 27499296]; ATP5PD (BioGRID) [PMID 27499296]; ATXN3 (BioGRID) [PMID 30455355]; BCL2L14 (IntAct/BioGRID) [PMID 30833792]; BRD1 (BioGRID) [PMID 31753913]; C15orf48 (BioGRID) [PMID 27499296]; C1QBP (BioGRID) [PMID 27499296]; CDC34 (BioGRID) [PMID 29564676]; CFTR (IntAct) [PMID 36012204]; CHCHD2 (BioGRID) [PMID 27499296]; CIT (BioGRID) [PMID 31586073]; CLPB (BioGRID) [PMID 27499296]; COQ9 (BioGRID) [PMID 27499296]; COX4I1 (BioGRID) [PMID 34079125]; CPS1 (BioGRID) [PMID 27499296]; CPT2 (BioGRID) [PMID 27499296].
MAIP1 interacts with DDX39A (BioGRID) [PMID 32393512]; DNAJC19 (BioGRID) [PMID 27499296]; DUSP6 (BioGRID) [PMID 27432908]; EGLN3 (BioGRID) [PMID 26972000]; ENG (IntAct/BioGRID) [PMID 31540324]; ERAL1 (BioGRID) [PMID 27499296]; ESR2 (BioGRID) [PMID 29509190]; EYA2 (BioGRID) [PMID 27432908]; FBXW7 (BioGRID) [PMID 33658012]; FHIP1A (IntAct) [PMID 34882091]; H4C7 (IntAct/BioGRID) [PMID 32296183]; HDAC11 (IntAct/BioGRID) [PMID 23752268]; HNF4A (BIND) [PMID 14988562]; IFT27 (IntAct) [PMID 27173435]; IRF2 (IntAct/BioGRID) [PMID 30833792]; KIF14 (BioGRID) [PMID 31586073]; LRRK2 (IntAct) [PMID 31046837]; LYN (BioGRID) [PMID 23503679]; MAD2L2 (IntAct/BioGRID) [PMID 29656893, 30022168]; MCCC1 (BioGRID) [PMID 27499296]; MCM2 (BioGRID) [PMID 25963833]; MOB3B (BioGRID) [PMID 37536630]; MYCN (BioGRID) [PMID 35013218]; NCAPD3 (IntAct) [PMID 29028794]; NDUFA4 (BioGRID) [PMID 27499296].
MAIP1 interacts with NDUFA5 (BioGRID) [PMID 27499296]; NDUFAF4 (BioGRID) [PMID 27499296]; NDUFS2 (BioGRID) [PMID 27499296]; NDUFS3 (BioGRID) [PMID 27499296]; NR3C1 (BioGRID) [PMID 31182584]; NTRK3 (IntAct/BioGRID) [PMID 35384245]; OCIAD1 (BioGRID) [PMID 27499296]; OTUB1 (IntAct/BioGRID) [PMID 26752685]; P2RY6 (IntAct/BioGRID) [PMID 30833792]; PAM16 (BioGRID) [PMID 27499296]; PHB1 (BioGRID) [PMID 27025967]; PLD6 (BioGRID) [PMID 35007762]; PLEKHA4 (BioGRID) [PMID 31091453]; PMPCA (BioGRID) [PMID 27499296]; PMPCB (BioGRID) [PMID 27499296]; PTPN18 (BioGRID) [PMID 27432908]; PTPN22 (BioGRID) [PMID 27432908]; PTPRO (BioGRID) [PMID 27432908]; RECQL4 (BioGRID) [PMID 29229926]; RHOA (IntAct/BioGRID) [PMID 31980649]; RIPK4 (IntAct/BioGRID) [PMID 26972000]; RITA1 (BioGRID) [PMID 35701858]; RNF31 (BioGRID) [PMID 27545878]; RNF4 (BioGRID) [PMID 29180619]; SFXN4 (BioGRID) [PMID 27499296].
MAIP1 interacts with SLC15A3 (IntAct/BioGRID) [PMID 30833792]; SLC25A19 (BioGRID) [PMID 27499296]; SLC38A1 (IntAct) [PMID 25561175]; SOCS6 (BioGRID) [PMID 28883622]; SPG7 (BioGRID) [PMID 27499296]; SPRTN (BioGRID) [PMID 33567341]; SSH3 (BioGRID) [PMID 27432908]; STOML2 (BioGRID) [PMID 27499296]; TAGLN (IntAct) [PMID 32774160]; TARS2 (BioGRID) [PMID 27499296]; TIMM21 (BioGRID) [PMID 27499296]; TIMM44 (BioGRID) [PMID 27499296]; TIMMDC1 (IntAct/BioGRID) [PMID 24344204]; TIPARP (BioGRID) [PMID 35439318]; TMPRSS4 (BioGRID) [PMID 34709727]; TNFRSF14 (IntAct) [PMID 17353931]; TRIM28 (BioGRID) [PMID 29955894]; TRIM31 (BioGRID) [PMID 34650049]; TRIM67 (BioGRID) [PMID 36215168]; TSC22D1 (IntAct) [PMID 17353931]; TUBA1A (IntAct) [PMID 27291054]; TUBB3 (IntAct) [PMID 27291054]; TUBB4B (IntAct/BioGRID) [PMID 20360068]; UFL1 (BioGRID) [PMID 32807901]; UNC93B1 (IntAct/BioGRID) [PMID 30833792].
MAIP1 interacts with XPNPEP3 (BioGRID) [PMID 27499296]; ZRANB1 (BioGRID) [PMID 35944360].